positive regulation of sperm capacitation
Homo sapiens, Gene Ontology annotations

Any process that activates or increases the frequency, rate or extent of sperm capacitation.

Identifier: GO:1902492
Synonyms: up regulation of sperm capacitation; up-regulation of sperm capacitation; upregulation of sperm capacitation
Parent terms: is a positive regulation of multicellular organismal process; is a regulation of sperm capacitation; is a positive regulation of cell maturation; is a positive regulation of reproductive process
Regulates: positively regulates sperm capacitation
Aspect: biological process
Evidence codes: IEA electronic annotation; ISS sequence or structural similarity

Genes annotated directly (2):
- ADAM7 (ADAM metallopeptidase domain 7): involved in, ISS; IEA
- TMPRSS12 (transmembrane serine protease 12): involved in, ISS; IEA
